Organism: Caenorhabditis elegans
Source: Gene Ontology annotations
Aspect: biological process
Evidence codes: IBA biological aspect of ancestor; IEA electronic annotation; IGI genetic interaction

Genes annotated directly (2):
- stam-1 (Signal transducing adapter molecule 1): involved in, IGI with vab-1 PMID:16824915
- vab-1: involved in, IEA

Genes annotated directly: involved in, IBA (4):
- efn-2 (Ephrin RBD domain-containing protein)
- efn-3 (Ephrin RBD domain-containing protein)
- efn-4 (Ephrin-4)
- nck-1 (NCK (Non-Catalytic region of tyrosine Kinase) adaptor protein family)

GO term: ephrin receptor signaling pathway
The series of molecular signals initiated by ephrin binding to its receptor, and ending with the regulation of a downstream cellular process, e.g. transcription.
Identifier: GO:0048013
Synonyms: Eph receptor signaling pathway; Eph receptor signalling pathway
Parent terms: is a cell surface receptor protein tyrosine kinase signaling pathway
